Organism: Homo sapiens
Source: Harmonizome dataset Roadmap Epigenomics Histone Modification Site Profiles
Set type: histone modification site profile
Association: gene-histone modification site profile associations by modification of histone near gene in cell or tissue
Measurement: histone DNA-binding by ChIP-seq

Genes (2161):
AAGAB, AAMDC, AARD, AARS2, ABAT, ABCA17P, ABCA3, ABCA5, ABCA6, ABCA9, ABCB4, ABCD2, ABCG2, ABHD1, ABHD11, ABHD12B, ABHD18, ABHD6, ABI3, ABITRAM, ABL2, ABRAXAS1, ABT1, ABTB2, ACACA,
ACAD8, ACADL, ACADS, ACAT2, ACCS, ACER2, ACHE, ACIN1, ACO2, ACOT12, ACOT4, ACP6, ACRBP, ACSL6, ACSM3, ACSS1, ACTL6A, ACTL6B, ACTN2, ACTR1A, ACTR3C, ACTR5, ACTR6, ACVR1, ACVR1C,
ACY3, ADA, ADAM11, ADAM22, ADAM23, ADAM32, ADAMTS16, ADAMTS20, ADAMTS3, ADAMTSL3, ADAT2, ADCK1, ADCY1, ADCY2, ADCY3, ADCY6, ADCY8, ADD2, ADGB, ADGRB3, ADGRG6, ADGRV1, ADH5, ADK, ADPRH,
ADRA1D, ADRA2A, ADRA2C, AFAP1L2, AFG1L, AFMID, AFTPH, AGBL2, AGBL4, AGBL5, AGK, AGMAT, AGMO, AGO1, AGPAT4, AGPAT5, AGTPBP1, AHI1, AHSA1, AIDA, AIF1L, AIFM3, AIG1, AIMP2, AIRE,
AK7, AK9, AKAP1, AKAP5, AKAP7, AKAP8, AKAP9, AKIRIN1, AKR1B1, AKR1B10, AKR1C3, AKR1E2, AKR7A2, AKR7A3, ALCAM, ALDH1A2, ALDH1A3, ALDH1L1, ALDH2, ALDH3A1, ALDH3A2, ALDH4A1, ALDH5A1, ALDOC, ALG10B,
ALG11, ALG12, ALG14, ALG3, ALG5, ALG8, ALK, ALKAL1, ALKBH6, ALOX12, ALOX5, ALS2CL, AMACR, AMDHD1, AMER2, AMIGO1, AMOT, AMZ2, AMZ2P1, ANAPC1, ANAPC11, ANAPC15, ANAPC2, ANAPC7, ANG,
ANGPT1, ANK1, ANKEF1, ANKK1, ANKMY2, ANKRD11, ANKRD13D, ANKRD16, ANKRD18DP, ANKRD2, ANKRD20A5P, ANKRD26, ANKRD27, ANKRD28, ANKRD29, ANKRD30B, ANKRD31, ANKRD36B, ANKRD36BP2, ANKRD39, ANKRD40, ANKRD44, ANKRD45, ANKRD6, ANKRD63,
ANKS1B, ANKZF1, ANO3, ANO5, ANTKMT, ANXA4, AOC3, AOX1, AP1B1, AP1G2, AP3B2, AP3M1, AP3S1, AP3S2, AP4M1, AP5M1, AP5S1, APBA3, APBB1, APBB3, APEX2, APH1B, APOBEC3B, APOBEC3F, APOBEC3G,
APOC1P1, APOD, APOL6, APOM, APOO, APOOL, APTX, AQP11, AQP5, ARAP1, ARAP2, ARB2A, ARFGEF1, ARFGEF3, ARFIP2, ARFRP1, ARG2, ARHGAP26, ARHGAP40, ARHGAP42, ARHGAP45, ARHGAP6, ARHGDIB, ARHGEF10, ARHGEF10L,
ARHGEF16, ARHGEF3, ARHGEF37, ARHGEF7, ARHGEF9, ARID4A, ARID4B, ARID5B, ARIH2, ARL15, ARL16, ARL3, ARL6, ARL6IP6, ARMC3, ARMC6, ARMCX1, ARMCX6, ARMH4, ARNT2, ARPC1B, ARRDC1, ARRDC4, ARSA, ARSD,
ARSK, ARSL, ART5, ARV1, ASAP1, ASAP3, ASB1, ASB13, ASB16, ASB16-AS1, ASB3, ASB8, ASCL1, ASF1B, ASH1L, ASH2L, ASIC4, ASPHD2, ASXL1, ASXL3, ATAD2B, ATE1, ATF1, ATF6, ATG10,
ATG12, ATG13, ATG16L2, ATG3, ATG4A, ATG4C, ATG9A, ATM, ATOH1, ATOSA, ATP11A, ATP1A1-AS1, ATP1A3, ATP2B2, ATP5F1C, ATP5MC2, ATP5ME, ATP5PB, ATP6V0A1, ATP6V0D1, ATP8A2, ATP8B3, ATP9A, ATRNL1, ATXN7L1,
ATXN7L2, AUNIP, AUP1, AURKA, AURKAIP1, AUTS2, AXDND1, B3GALNT2, B3GALT5-AS1, B3GALT6, B3GAT2, B4GALNT3, B4GALT2, B4GALT6, B9D2, BABAM2, BAG1, BAHCC1, BAHD1, BANF1, BAP1, BARX1, BATF3, BBIP1, BBOF1,
BBS1, BBS12, BBS5, BCAM, BCAS2, BCAS3, BCAT2, BCDIN3D, BCKDHA, BCKDHB, BCL2, BCL2A1, BCL2L12, BCL3, BCO1, BCS1L, BEAN1, BEND5, BEST1, BEST3, BEX2, BEX5, BGLAP, BGN, BHMT2,
BICRAL, BIK, BLM, BLMH, BLOC1S5, BLOC1S5-TXNDC5, BLTP2, BLVRA, BLVRB, BMI1, BMP3, BMP8B, BMPR1A, BMPR1B, BOC, BOLA3, BOLA3-DT, BOLL, BOP1, BORA, BPHL, BRCA1, BRCC3, BRD3OS, BRD8,
BRD9, BRF2, BRINP2, BRIX1, BRME1, BRMS1L, BROX, BSCL2, BSN, BSN-DT, BSX, BTBD10, BTBD9, BTC, BTD, BTN3A1, BTN3A2, BTRC, BUD13, BUD31, BZW2, C10orf53, C10orf67, C10orf71, C11ORF48,
C11orf65, C12orf42, C12orf56, C12orf60, C14orf119, C14orf39, C14orf93, C15orf40, C16orf46, C16orf86, C17orf107, C18ORF21, C18orf54, C19orf44, C19orf73, C1GALT1C1, C1orf115, C1orf159, C1orf220, C1orf50, C1orf53, C1orf74, C1QL1, C1QL2, C1QTNF2,
C1S, C20orf141, C22orf23, C2CD4C, C2orf15, C2orf42, C2orf72, C2orf76, C3AR1, C3orf70, C3orf80, C4orf33, C4orf36, C4orf51, C5orf15, C5orf22, C5orf52, C6orf118, C6orf120, C6orf52, C7orf25, C7orf57, C8orf33, C9orf163, C9orf78,
C9orf85, CA13, CA2, CA3, CA5B, CA8, CAAP1, CABCOCO1, CABIN1, CABP1, CABP7, CABYR, CACHD1, CACNA1A, CACNA1D, CACNA2D2, CACNA2D3, CACNB2, CACNB4, CADM4, CALB1, CALB2, CALR3, CAMK2N2, CAMK4,
CAMKV, CAMSAP3, CAMTA1, CAMTA2, CAND2, CAPN10, CAPN15, CAPS2, CAPZA1, CARD16, CARMIL1, CASC3, CASK, CASKIN1, CASTOR1, CAT, CBFA2T2, CBX7, CBY1, CC2D1A, CCDC102A, CCDC121, CCDC124, CCDC13, CCDC134,
CCDC137, CCDC138, CCDC141, CCDC144CP, CCDC144NL, CCDC149, CCDC15, CCDC160, CCDC163, CCDC167, CCDC169, CCDC169-SOHLH2, CCDC171, CCDC178, CCDC18, CCDC180, CCDC181, CCDC184, CCDC185, CCDC28B, CCDC3, CCDC34, CCDC39, CCDC57, CCDC6,
CCDC62, CCDC74B, CCDC83, CCDC88C, CCDC9B, CCKBR, CCNA1, CCNE1, CCNE2, CCNF, CCNI2, CCNK, CCNP, CCSAP, CCZ1, CCZ1B, CD24, CD2AP, CD320, CD34, CD40, CD8A, CD99L2, CDADC1, CDAN1,
CDC16, CDC20B, CDC40, CDC42BPG, CDC42EP5, CDC42SE1, CDCA5, CDCP2, CDH18, CDH23, CDHR1, CDK2, CDK20, CDK5R2, CDK5RAP1, CDKAL1, CDKL1, CDKL2, CDKL5, CDO1, CDS1, CEBPA, CEBPZ, CECR7, CELF5,
CELF6, CELSR3, CENPBD1P, CENPH, CENPK, CENPM, CENPO, CENPP, CENPQ, CENPV, CEP104, CEP131, CEP135, CEP152, CEP162, CEP19, CEP290, CEP41, CEP43, CEP57, CEP70, CEP72, CEP76, CERCAM, CERS4,
CERT1, CETN2, CETN4P, CFAP119, CFAP144, CFAP161, CFAP206, CFAP20DC, CFAP210, CFAP221, CFAP263, CFAP298, CFAP299, CFAP410, CFAP43, CFAP46, CFAP47, CFAP53, CFAP61, CFAP65, CFAP68, CFAP69, CFAP70, CFAP73, CFAP74,
CFAP90, CFAP91, CFAP92, CFAP95, CFDP1, CFL1, CFLAR-AS1, CFTR, CGN, CGNL1, CH25H, CHAC1, CHAC2, CHCHD1, CHCHD4, CHCHD5, CHCHD6, CHCHD7, CHD5, CHDH, CHERP, CHFR, CHGB, CHKB, CHKB-CPT1B,
CHLSN, CHMP1A, CHMP4C, CHMP5, CHN2, CHRAC1, CHRDL1, CHRDL2, CHRM1, CHRNA7, CHRNB4, CHST10, CHST13, CHST14, CHST4, CHST6, CHST8, CHST9, CHTF18, CHTF8, CIAO2B, CIART, CIB1, CIB2, CIDEB,
CILP2, CIMIP2C, CIMIP6, CINP, CIRSR, CISH, CIT, CITED1, CKMT2, CLASP1, CLCC1, CLDN1, CLDN23, CLDN3, CLEC2L, CLEC3B, CLIP3, CLOCK, CLPSL2, CLPTM1L, CLSTN2, CLSTN3, CLXN, CLYBL, CMC4,
CMKLR2, CMPK2, CMSS1, CMTM4, CMYA5, CNIH3, CNOT6L, CNPY2, CNPY4, CNTN1, CNTN5, CNTNAP2, COA1, COA3, COBL, COBLL1, COCH, COG7, COL14A1, COL19A1, COL21A1, COL22A1, COL23A1, COL24A1, COL25A1,
COL27A1, COL8A2, COL9A3, COLEC11, COLEC12, COMMD1, COMMD10, COMMD4, COMMD6, COPE, COPG1, COPG2, COQ3, CORO1A, CORO2A, COX11, COX15, COX17, COX4I1, COX5B, COX7A2, COXFA4L3, CPA6, CPAP, CPD,
CPEB1, CPEB3, CPLX1, CPNE2, CPNE8, CPT1B, CPT2, CPVL, CPXM1, CR1, CR1L, CR2, CRABP2, CRACDL, CRACR2A, CRACR2B, CRAT, CRB1, CREB3L4, CREB5, CREBL2, CREBRF, CREG1, CRELD1, CRELD2,
CRIP3, CRIPT, CRISPLD1, CRMP1, CROCC, CRPPA, CRTAC1, CRYBA2, CRYGD, CSNK2A2, CSRNP3, CST6, CSTF1, CSTF2, CSTPP1, CTC1, CTDP1, CTDSPL, CTH, CTNNBIP1, CTNND2, CTR9, CTSF, CTSH, CTSV,
CTU2, CTXN2, CWC25, CWH43, CX3CL1, CXADR, CXCL14, CXCL16, CXCR4, CXorf58, CXXC1P1, CYB561, CYB5B, CYB5D1, CYB5D2, CYB5R2, CYBA, CYCS, CYFIP1, CYFIP2, CYP1B1, CYP24A1, CYP26A1, CYP26B1, CYP27A1,
CYP2J2, CYP2R1, CYP2S1, CYP2U1, CYP39A1, CYP4V2, CYP7B1, CYTL1, CYYR1, DAAM2, DACT3, DAP, DAPK3, DAW1, DBF4, DBI, DBNDD2, DBT, DBX2, DCAF11, DCAF13, DCAF6, DCDC1, DCHS2, DCK,
DCLK1, DCLRE1B, DCSTAMP, DCTN5, DCTN6, DCTPP1, DCUN1D1, DCUN1D4, DDB1, DDIT4L, DDN, DDO, DDOST, DDX11, DDX11L2, DDX12P, DDX20, DDX23, DDX42, DDX49, DDX5, DDX50, DDX54, DDX59, DDX60,
DECR2, DEFB1, DEMA1, DENND11, DENND2C, DENND6B, DEPDC1, DEPDC1B, DERL2, DERL3, DESI1, DET1, DEUP1, DEXI, DFFB, DGAT2, DGCR6, DGKB, DGKG, DGKZ, DHFR, DHFR2, DHH, DHODH, DHRS13,
DHRS3, DHRS4, DHRS4L1, DHRS4L2, DHTKD1, DHX35, DHX38, DHX57, DIAPH3, DIDO1, DIPK1A, DIPK1B, DIRAS2, DIRAS3, DIRC3, DKFZp451B082, DLEU2, DLEU7, DLL3, DLX1, DLX3, DLX4, DMAC2L, DMAP1, DMGDH,
DMKN, DMPK, DMRT3, DMXL1, DNAAF11, DNAAF19, DNAAF3, DNAAF4-CCPG1, DNAH10, DNAH11, DNAH12, DNAH14, DNAH6, DNAH8, DNAI7, DNAJB9, DNAJC10, DNAJC12, DNAJC17, DNAJC22, DNAJC24, DNAJC27, DNAJC27-AS1, DNAJC28, DNER,
DNM1P46, DNPEP, DNPH1, DOC2B, DOCK7, DOCK8, DOK4, DOK5, DOLK, DOLPP1, DPF1, DPH5, DPH6, DPM1, DPP7, DPY19L2, DPY19L2P2, DPY19L2P4, DPY19L3, DPY19L4, DPY30, DPYS, DPYSL2, DPYSL4, DPYSL5,
DRAM1, DRAM2, DRC2, DRC9, DRD1, DSCC1, DSG2, DSN1, DST, DSTYK, DTNB, DTNBP1, DTWD2, DTX3, DTX3L, DTYMK, DUOX1, DUOXA1, DUS2, DUSP16, DUSP23, DUSP26, DUSP8, DVL3, DYDC1,
DYDC2, DYM, DYNC1H1, DYNC1I1, DYNC2LI1, DYNLRB2, DYNLT3, DZANK1, E2F5, EAF2, EBF2, EBF4, EBI3, EBP, ECI1, ECM2, ECRG4, ECT2L, EDA, EDC3, EDEM2, EDRF1, EEF1A1, EEF1A2, EEF1B2,
EEF1DP3, EEF2KMT, EEPD1, EFCAB10, EFCAB12, EFCAB6, EFCAB7, EFCC1, EFHC1, EFHC2, EFHD1, EFNA4, EFS, EGF, EGFEM1P, EGLN3, EGOT, EHHADH, EIF2AK2, EIF2B1, EIF2B4, EIF2S3, EIF3I, EIF3J, EIF4E1B,
ELAPOR2, ELAVL3, ELF1, ELL3, ELOF1, ELOVL2, ELOVL3, ELP1, ELP2, ELP5, EMB, EMBP1, EMC2, EMC7, EMC8, EMG1, EMID1, EMILIN2, EMILIN3, EML1, EML5, EMSY, EN2, ENAH, ENDOV,
ENGASE, ENHO, ENKD1, ENO4, ENOX1, ENOX2, ENPEP, ENPP2, ENPP4, ENPP5, ENSA, ENTPD3, ENTPD5, ENTPD8, ENTREP2, EOLA1, EPB41, EPB41L3, EPB41L4A, EPC2, EPHA3, EPHB2, EPHB6, EPHX2, EPHX4,
EPM2A, EPO, ERAP1, ERBB2, ERBB3, ERC1, ERCC3, ERCC4, ERCC6L2-AS1, ERG, ERGIC3, ERICH3, ERICH5, ERICH6, ERICH6B, ERLEC1, ERLIN1, ERMAP, ERMARD, ERMP1, ERN1, ERO1B, ERP29, ERP44, ERVK13-1,
ERVMER34-1, ESAM, ESR2, ESRP1, ESX1, ESYT2, ESYT3, ETF1, ETFA, ETNPPL, ETS1, ETV7, EVC2, EVI2B, EVI5L, EXOC5, EXOC6, EXOSC5, EXOSC7, EXPH5, F10, F11R, F13A1, F3, F5,
FA2H, FADS6, FAF2, FAH, FAHD1, FAHD2A, FAHD2B, FAIM2, FAM114A2, FAM117A, FAM117B, FAM120A2P, FAM124A, FAM124B, FAM131B, FAM151B, FAM156A, FAM161A, FAM161B, FAM162A, FAM167A, FAM168B, FAM181B, FAM184B, FAM201A,
FAM20A, FAM216A, FAM217B, FAM221A, FAM221B, FAM222A, FAM241B, FAM3A, FAM47E-STBD1, FAM53A, FAM66D, FAM76B, FAM78B, FAM81A, FAM86B1, FAM86C1P, FAM86C2P, FAM86EP, FAM86FP, FAM86HP, FAM89A, FAN1, FANCF, FANCM, FARS2,
FAT4, FAU, FAXC, FBF1, FBH1, FBLL1, FBXL18, FBXL21P, FBXL22, FBXL6, FBXL9P, FBXO16, FBXO17, FBXO2, FBXO25, FBXO27, FBXO39, FBXO41, FBXO45, FBXO47, FBXW4, FCRLA, FCSK, FDX2, FDXACB1,
FDXR, FER1L5, FETUB, FGD3, FGF1, FGF10, FGF12, FGF13, FGF14-IT1, FGF20, FGF22, FGFR1OP2, FGFR2, FGFRL1, FGGY, FHAD1, FHIP1A, FHIP1B, FHOD3, FIBIN, FIGNL1, FILIP1, FIRRM, FITM1, FITM2,
FKBP10, FKBP11, FKBP15, FKTN, FLJ22184, FLJ30679, FLJ36777, FLT1, FLT3, FLT3LG, FLT4, FLYWCH2, FMC1, FMO4, FMO5, FMOD, FN3K, FNDC4, FOXG1, FOXJ1, FOXM1, FOXO4, FOXP4, FOXQ1, FOXRED2,
FPGT, FPGT-TNNI3K, FRA10AC1, FRAS1, FREM2, FREM3, FRG1, FRG1BP, FRMD3, FRMD8, FRMPD1, FRRS1, FRRS1L, FSAF1, FSBP, FSCN2, FSD1, FSIP2, FTCDNL1, FTH1, FUCA1, FUNDC1, FUZ, FXYD6-FXYD2, FYCO1,
FZD10, FZD4, FZD5, FZD8, FZD9, G0S2, G6PD, GAB1, GAB3, GABPA, GABRA2, GADD45G, GADL1, GALE, GALNT12, GALNT4, GALNTL6, GAN, GAREM1, GAREM2, GARIN5A, GART, GAS2, GAS7, GASK1A,
GATA4, GATB, GBGT1, GBX1, GCOM1, GDAP1, GDAP1L1, GDF7, GDPD3, GDPD4, GDPD5, GEMIN6, GEN1, GFOD2, GFRA2, GFRA3, GGACT, GGPS1, GGT1, GHR, GIMAP2, GINM1, GINS2, GINS3, GJA3,
GJC3, GJD2, GKAP1, GLB1, GLB1L, GLB1L2, GLDC, GLIS3, GLOD4, GLRA3, GLRB, GLT8D1, GLUD2, GLYATL1, GMDS, GMEB2, GMIP, GMNC, GMPPA, GMPPB, GMPR, GNA14, GNAO1, GNAZ, GNB1,
GNE, GNMT, GNPAT, GNS, GOLGA1, GOLGA2, GOLGA7B, GOLPH3L, GOLT1A, GON7, GOSR1, GPALPP1, GPAT3, GPATCH11, GPATCH4, GPC2, GPC3, GPC5, GPD1, GPKOW, GPM6B, GPN3, GPR12, GPR150, GPR152,
GPR155, GPR158, GPR183, GPR27, GPR63, GPR75, GPR75-ASB3, GPR83, GPRASP1, GPRC5B, GPS1, GPX1, GRAMD1B, GREB1L, GRHL1, GRID1, GRIK1, GRIN1, GRIN3A, GRIP1, GRIPAP1, GRK3, GRK6, GRM2, GRTP1,
GSDMC, GSG1L, GSS, GSTCD, GSTM1, GSTM2, GSTM4, GSTM5, GTF2E1, GTF2F1, GTF2F2, GTF2H1, GTF2H2C, GTF2H2C_2, GTF2H3, GTPBP10, GTPBP4, GUCY1A2, GUCY2EP, GUSBP4, GUSBP5, GXYLT1, GYG2, H2AC11, H2AC14,
H2AC16, H2AC20, H2AC25, H2AC8, H2BC10, H2BC11, H2BC17, H2BC18, H2BC21, H2BC26, H2BC5, H2BC8, H2BP1, H3C11, H3C7, H4C3, H4C8, HAAO, HACD1, HACD4, HACL1, HADHA, HADHB, HAGH, HAND1,
HAP1, HAR1B, HARBI1, HAS2-AS1, HAUS5, HAX1, HBM, HBP1, HCAR1, HCG25, HCN2, HCRTR1, HDAC1, HDAC11, HDAC3, HDAC4, HDAC6, HDAC8, HDAC9, HDHD2, HEATR1, HEATR5B, HEBP1, HECTD2, HELLS,
HELQ, HELZ, HELZ2, HEMK1, HENMT1, HERC3, HERC5, HERC6, HES1, HES2, HES4, HES6, HEXIM2, HEYL, HFM1, HGS, HHEX, HHIPL1, HIBADH, HIC2, HIGD2A, HILPDA, HIRA, HIRIP3, HIVEP3,
HLA-L, HLF, HMCN1, HMG20B, HMGA1P7, HMGB3P1, HMGCL, HMGCLL1, HMMR, HMSD, HNRNPA1L2, HNRNPUL2, HNRNPUL2-BSCL2, HOMER2, HOOK1, HOPX, HORMAD2, HOTAIRM1, HOXB13, HPCA, HPCAL4, HPDL, HPF1, HPS5, HPSE,
HRAS, HRH1, HRH3, HSCB, HSD11B1L, HSD11B2, HSD17B10, HSD17B14, HSD17B7, HSD17B7P2, HSD52, HSDL2, HSF1, HSPA14, HSPA4, HSPA6, HSPA7, HSPB8, HTR1B, HTR5A, HTR7, HTR7P1, HTT, HTT-AS, HUNK,
HUS1, HYAL3, HYI, HYKK, ICA1L, ICAM1, ICE1, ICOSLG, IDE, IDH3A, IDH3B, IDH3G, IDUA, IFI30, IFI35, IFI44L, IFI6, IFIH1, IFNLR1, IFRD1, IFT172, IFT22, IFTAP, IGDCC3, IGF2BP3,
IGFBP3, IGFBP6, IGFBPL1, IGHMBP2, IGSF3, IGSF9, IKBKB, IKBKG, IKZF1, IL10RA, IL10RB, IL12A, IL12RB1, IL13RA1, IL17D, IL17RB, ILDR2, IMMP2L, IMPA1, IMPDH1, INAVA, INCENP, ING4, ING5, INGX,
INHBB, INIP, INKA2, INMT, INMT-MINDY4, INO80, INO80D, INO80E, INPP4B, INPP5D, INPP5F, INPP5J, INSM1, INSM2, INSR, INSYN2A, INTS10, INTS11, INTS12, INTS13, INTS15, INTS5, INVS, IP6K1, IPMK,
IPO9, IPPK, IQCB1, IQCH, IQGAP2, IQSEC3, IRAK1BP1, IRF1, IRF6, IRGQ, IRS4, IRX6, ISCA2, ISG20, ISG20L2, ISLR, ISLR2, ISM2, IST1, ISY1, ISY1-RAB43, ITFG2, ITGA1, ITGA2, ITGA8,
ITGA9, ITGB3BP, ITGB4, ITGB8, ITPKA, ITPR1, ITSN1, JADE2, JAK3, JAKMIP1, JAKMIP2, JAM2, JMJD1C, JMJD4, JMJD6, JMJD7, JMJD7-PLA2G4B, JPH1, JPH3, JPX, KANK3, KATNB1, KAZN, KBTBD4, KBTBD7,
KCNA1, KCNA3, KCNA7, KCNAB2, KCNB2, KCNC2, KCND2, KCNE3, KCNF1, KCNG1, KCNG3, KCNH6, KCNIP4, KCNJ10, KCNJ11, KCNJ3, KCNJ4, KCNJ5, KCNK13, KCNK3, KCNK5, KCNMB2, KCNN2, KCNQ3, KCNQ5,
KCNS1, KCNS2, KCNS3, KCNT1, KCNT2, KCNV1, KCTD13, KCTD15, KCTD18, KCTD19, KCTD7, KDM6B, KDM7A, KDR, KDSR, KHK, KIAA0040, KIAA0232, KIAA0319, KIAA0513, KIAA0753, KIAA0825, KIAA0930, KIAA1143, KIAA1328,
KIAA1549, KIAA1586, KIAA1614, KIAA1958, KICS2, KIF14, KIF15, KIF17, KIF20A, KIF21B, KIF24, KIF26B, KIF27, KIF5A, KIF6, KIF9, KIFAP3, KIN, KIRREL2, KIZ, KLB, KLF14, KLF15, KLHDC4, KLHDC9,
KLHL18, KLHL26, KLHL32, KLHL33, KLHL8, KLRG2, KMO, KNOP1, KPNA5, KPTN, KRABD1, KRABD3, KRABD4, KREMEN1, KREMEN2, KRTCAP2, L2HGDH, L3MBTL1, L3MBTL4, LACC1, LAMA5, LAMC3, LAMP3, LANCL1, LARP6,
LARS2, LCA5, LCE3A, LCLAT1, LCMT2, LCN8, LCORL, LDAH, LDB2, LDB3, LDHC, LDHD, LDOC1, LEKR1, LENG9, LEPROTL1, LETMD1, LGALS8-AS1, LGALSL, LGI2, LGMN, LGR5, LHCGR, LHFPL1, LHFPL3,
LHFPL5, LHX6, LHX9, LIG1, LIMA1, LIMD2, LIMK2, LIN52, LINC00028, LINC00102, LINC00111, LINC00114, LINC00161, LINC00235, LINC00240, LINC00261, LINC00265, LINC00313, LINC00339, LINC00466, LINC00471, LINC00473, LINC00482, LINC00511, LINC00574,
LINC00612, LINC00619, LINC00652, LINC00685, LINC01546, LINC01558, LINC02716, LINC02908, LINGO1, LIPA, LIPG, LIPH, LIPT1, LIPT2, LMBR1, LMF2, LMLN, LMNTD1, LMNTD2, LMTK1, LMX1A, LNP1, LNPEP, LOC100128398, LOC100129361,
LOC100130093, LOC100130238, LOC100130298, LOC100130950, LOC100130987, LOC100131347, LOC100132111, LOC100132352, LOC100134868, LOC100270746, LOC100270804, LOC100272217, LOC100287036, LOC100287846, LOC100287944, LOC100288069, LOC100288181, LOC100288974, LOC100289230, LOC100294362, LOC100379224, LOC100499484, LOC100505622, LOC100505715, LOC100506023,
LOC100506474, LOC100506895, LOC100506990, LOC100507053, LOC100507346, LOC100507501, LOC100507600, LOC100631378, LOC100652768, LOC150776, LOC154761, LOC155060, LOC200726, LOC220729, LOC283194, LOC283299, LOC283683, LOC283856, LOC283922, LOC284648, LOC284798, LOC285626, LOC286189, LOC339529, LOC339803,
LOC339807, LOC339874, LOC344967, LOC375196, LOC389033, LOC389705, LOC389765, LOC400548, LOC400940, LOC439994, LOC440461, LOC441242, LOC441666, LOC442497, LOC554206, LOC642852, LOC643201, LOC643387, LOC643733, LOC644145, LOC644554, LOC646762, LOC646999, LOC648987, LOC728024,
LOC728084, LOC728323, LOC728739, LOC728743, LOC728819, LOC729911, LOC730102, LONRF1, LOXL4, LPAR2, LPAR3, LPAR4, LPCAT3, LPCAT4, LPIN1, LPXN, LRCH2, LRFN2, LRFN4, LRGUK, LRIF1, LRP4, LRRC1, LRRC15, LRRC23,
LRRC32, LRRC36, LRRC3B, LRRC40, LRRC41, LRRC45, LRRC46, LRRC49, LRRC61, LRRC75A, LRRC75B, LRRC8B, LRRC8E, LRRCC1, LRRFIP1, LRRFIP2, LRRIQ1, LRRIQ3, LRRK1, LRRN2, LRRN4CL, LRRTM1, LRRTM2, LRRTM3, LRTOMT,
LRWD1, LSM14B, LSM3, LTA4H, LTBP1, LTBP3, LUZP2, LVRN, LY6E, LY6E-DT, LY6S-AS1, LYL1, LYN, LYPD6, LYRM2, LYRM4, LYRM9, LYSMD1, LYSMD3, LZTFL1, MAB21L1, MACF1, MACROD2, MAD1L1, MAD2L1,
MAF1, MAFA, MAFB, MAGI2, MAIP1, MAK, MAK16, MAL, MALAT1, MAML1, MAN2B2, MAN2C1, MANEA, MANEAL, MAOB, MAP1LC3B2, MAP1LC3C, MAP2K5, MAP2K6, MAP3K10, MAP3K12, MAP3K13, MAP3K15, MAP3K21, MAP3K4,
MAP3K9, MAP4K3, MAP6, MAP7, MAP7D2, MAP9, MAPDA, MAPK11, MAPK15, MAPK3, MAPK4, MAPK8IP2, MAPK9, MAPKAPK5, MARCHF10, MARCHF2, MARCHF5, MARCKSL1, MARF1, MARK1, MARK2P9, MASTL, MATCAP1, MEIOC, MIDEAS,
MIMS1, MINAR1, MIR4453HG, MISO1, MRM2, MRNIP, MRPL58, MTNAP1, MTRES1, MTRFR, MYORG, NALF1, NDUFAF8, NICOL1, ODAD2, ODR4, OTULINL, PAK6-AS1, PGCKA1, PGGHG, PHETA1, PHF24, PIMREG, PLAAT1, PLAAT5,
PLPPR1, PLPPR3, PLPPR4, PLPPR5, POGLUT3, POU2AF3, PRDM10-DT, PRORP, PRXL2B, PRXL2C, QNG1, RAMAC, RBIS, RETREG1, RETREG3, RIGI, RNF32-DT, SACK1B, SANBR, SGF29, SHISAL2A, SHISAL2B, SIRAL1, SLC49A4, SLEAR,
SLIRP-OT1, SMIM26, SPACA9, SPMIP4, SPOUT1, STUM, STYXL2, TAFA4, TAMALIN, TCIM, TENT5C, TEPSIN, TIMCC, TIMM29, TLCD3A, TMEM121B, TMEM267, TMEM272, TOP6BL, TRMO, TWNK, UTP4, VCF1, VCF2, VPS35L,
VPS50, WASHC3, WASHC5, XTBD1, YJU2, YJU2B, YWHAH-AS1, ZFTA, ZNF473CR, ZNF875, ZNG1A

Gene list: H3K4me2_Muscle Satellite Cultured Cells
